# chemical compound accumulation: increased ((R)-phenylacetylcarbinol)

Organism: Saccharomyces cerevisiae S288C
Source: Saccharomyces Genome Database phenotype annotations

Genes whose perturbation gives this phenotype (3):
- ADH3 (alcohol dehydrogenase ADH3): null, classical genetics PMID:31733223
- PDA1 (pyruvate dehydrogenase (acetyl-transferring) subunit E1 alpha): null, classical genetics PMID:31733223
- ZWF1 (glucose-6-phosphate dehydrogenase): null, classical genetics PMID:31733223

Parent terms: is a chemical compound accumulation: increased
